Gene list: PRKCE
Organism: Homo sapiens
Source: Harmonizome dataset PhosphoSitePlus Substrates of Kinases
Set type: kinase
Association: substrate-kinase associations from low-throughput or high-throughput phosphoproteomics data
Measurement: association by data aggregation
protein kinase C, epsilon. Protein kinase C (PKC) is a family of serine- and threonine-specific protein kinases that can be activated by calcium and the second messenger diacylglycerol. PKC family members phosphorylate a wide variety of protein targets and are known to be involved in diverse cellular signaling pathways. PKC family members also serve as major receptors for phorbol esters, a class of tumor promoters. Each member of the PKC family has a specific expression profile and is believed to play a distinct role in cells. The protein encoded by this gene is one of the PKC family members. This kinase has been shown to be involved in many different cellular functions, such as neuron channel activation, apoptosis, cardioprotection from ischemia, heat shock response, as well as insulin exocytosis. Knockout studies in mice suggest that this kinase is important for lipopolysaccharide (LPS)-mediated signaling in activated macrophages and may also play a role in controlling anxiety-like behavior. [provided by RefSeq, Jul 2008] (NCBI Entrez Gene Database, 5581)
Link: http://www.ncbi.nlm.nih.gov/gene/5581

Genes (43):
ADAM17, ADAP1, AICDA, ATF2, BAD, CHAT, CREB1, CTNND1, FBXW7, FGFR1, GABRG2, GJA1, GNAI2, IKBKB, IQGAP1, IRS1, ITGB1, KCNK3, KEAP1, KIR3DL1, KRT18, MAPT, MET, MYBPC3, NANOG,
NREP, NRIP1, NSF, OCLN, OPRM1, PPP1R14A, PRKCE, PRKD1, PRKD2, RAB11A, RAB5A, RPS6KB2, SLC6A2, STAT3, TICAM2, TJP1, TNNI3, UGT1A7
